TKT
Homo sapiens, miEAA, NPInter precursor

microRNAs (2):
- hsa-mir-30c-1
- hsa-mir-26a-1
